GABA aminotransferase deficiency
Homo sapiens, Rat Genome Database disease ontology annotations

A gamma-amino butyric acid metabolism disorder that is characterized by a defect in the gene coding for gamma-aminobutyrate transaminase, which is responsible for catabolism of gamma-aminobutyric acid (GABA), an important, mostly inhibitory neurotransmitter in the central nervous system, into succinic semialdehyde.

Identifier: DOID:0060174
Synonyms: 4 alpha aminobutyrate transaminase deficiency; GABA-transaminase deficiency; Gamma aminobutyrate transaminase deficiency; gamma aminobutyric acid transaminase deficiency; gamma-amino butyric acid transaminase deficiency
Parent terms: is a gamma-amino butyric acid metabolism disorder; is a amino acid metabolic disorder
Evidence codes: EXP inferred from experiment; IAGP association of genotype and phenotype

Genes annotated directly (1):
- ABAT (4-aminobutyrate aminotransferase): EXP from CTD PMID:10407778; IAGP from ClinVar; IAGP from OMIM; 10 more
